Disease: hemoglobin C disease
Species: Rattus norvegicus
Database: Alliance of Genome Resources disease annotations
Description: A disease characterized by compensated hemolysis with a normal hemoglobin level or a mild to moderate anemia. There may be intermittent abdominal discomfort, splenomegaly, and slight jaundice.
Identifier: DOID:2859
Synonyms: Hb-C disease; hemoglobin C; hemoglobin C diseases
Parent terms: is a hemoglobinopathy
Evidence codes: IEA electronic annotation

Associated genes (3):
- Hbbl1 (hemoglobin subunit beta like 1): implicated via orthology, IEA based on HBB (Hsa)
- Hbb-b1 (hemoglobin, beta adult major chain): implicated via orthology, IEA based on HBB (Hsa)
- Hbb-bt (hemoglobin, beta adult t chain): implicated via orthology, IEA based on HBB (Hsa)
